Organism: Homo sapiens
Source: MSigDB 2026.2.Hs, GO biological process

Members (6):
ERAL1, IMP4, MCAT, MTERF4, NOA1, WRAP53

Gene list: GOBP_RNA_FOLDING
RNA folding
Exact source: GO:0034337
